Organism: Candidozyma auris
Source: Gene Ontology annotations
Aspect: cellular component
Evidence codes: IEA electronic annotation

Genes annotated directly (2):
- B9J08_000567: part of, IEA
- B9J08_001240: part of, IEA

GO term: MICOS complex
Mitochondrial inner membrane complex involved in maintenance of crista junctions, inner membrane architecture, and formation of contact sites to the outer membrane. In Saccharomyces cerevisiae the complex has six subunits: MIC10, MIC12, MIC19, MIC26, MIC27, and MIC60.
Identifier: GO:0061617
Synonyms: Fcj1 complex; MINOS complex; mitochondrial contact site and cristae organizing system; MitOS complex
Parent terms: is a inner mitochondrial membrane protein complex
